proton-transporting V-type ATPase, V1 domain
Aspergillus nidulans FGSC A4, Gene Ontology annotations

A protein complex that forms part of a proton-transporting V-type ATPase and catalyzes ATP hydrolysis. The V1 complex consists of: (1) a globular headpiece with three alternating copies of subunits A and B that form a ring, (2) a central rotational stalk composed of single copies of subunits D and F, and (3) a peripheral stalk made of subunits C, E, G and H. Subunits A and B mediate the hydrolysis of ATP at three reaction sites associated with subunit A.

Identifier: GO:0033180
Parent terms: is a proton-transporting two-sector ATPase complex, catalytic domain; part of proton-transporting V-type ATPase complex
Child terms with annotated genes: vacuolar proton-transporting V-type ATPase, V1 domain (5)
Aspect: cellular component
Evidence codes: IEA electronic annotation

Genes annotated directly (3):
- ANIA_01195 (H(+)-transporting V1 sector ATPase subunit C): part of, IEA
- ANIA_05880 (H(+)-transporting V1 sector ATPase subunit F): part of, IEA
- ANIA_06232 (H(+)-transporting V1 sector ATPase subunit B): part of, IEA

Further genes annotated to more specific terms (3):
ANIA_09107, ANIA_00110, ANIA_01211
